Organism: Gallus gallus
Source: Gene Ontology annotations
Aspect: biological process
Evidence codes: IBA biological aspect of ancestor; IEA electronic annotation; IMP mutant phenotype

Genes annotated directly (4):
- LOC121107687 (SPARC): involved in, IBA
- NBL1 (neuroblastoma 1, DAN family BMP antagonist): involved in, IMP (has start location ear vesicle) PMID:14745948
- SPARC (secreted protein acidic and cysteine rich): involved in, IBA
- TBX3 (T-box transcription factor 3): involved in, IEA

Further genes annotated to more specific terms (1):
- HOXA1 (homeobox A1)

GO term: semicircular canal morphogenesis
The process in which the anatomical structures of the semicircular canals are generated and organized.
Identifier: GO:0048752
Synonyms: embryonic semicircular canal morphogenesis
Parent terms: is a tube morphogenesis; is a embryonic morphogenesis; part of inner ear morphogenesis; part of semicircular canal development
Child terms with annotated genes: semicircular canal formation (1)
